Organism: Mus musculus
Source: Gene Ontology annotations
Aspect: biological process
Evidence codes: IEA electronic annotation; ISO sequence orthology

Genes annotated directly (5):
- Cartpt (CART prepropeptide): involved in, ISO; IEA
- Drd3 (dopamine receptor D3): involved in, ISO
- Nts (neurotensin): involved in, ISO
- Drd2 (dopamine receptor D2): involved in, ISO; IEA
- Gla (galactosidase, alpha): involved in, ISO

Further genes annotated to more specific terms (7):
- Arrdc3 (arrestin domain containing 3)
- Dbn1 (drebrin 1)
- Gad1 (glutamate decarboxylase 1)
- Ghsr (growth hormone secretagogue receptor)
- Gria1 (glutamate receptor, ionotropic, AMPA1 (alpha 1))
- Mecp2 (methyl CpG binding protein 2)
- Vps35 (VPS35 retromer complex component)

GO term: regulation of locomotion involved in locomotory behavior
Any process that modulates the frequency, rate, or extent of the self-propelled movement of a cell or organism from one location to another in a behavioral context; the aspect of locomotory behavior having to do with movement.
Identifier: GO:0090325
Parent terms: is a regulation of locomotion; is a regulation of behavior
Regulates: regulates locomotion involved in locomotory behavior
Child terms with annotated genes: positive regulation of locomotion involved in locomotory behavior (3); negative regulation of locomotion involved in locomotory behavior (4)
